Organism: Rattus norvegicus
Source: Gene Ontology annotations
Aspect: molecular function
Evidence codes: IEA electronic annotation; ISO sequence orthology; ISS sequence or structural similarity

Genes annotated directly (2):
- Ep300 (EP300 lysine acetyltransferase): enables, ISO
- Kat5 (lysine acetyltransferase 5): enables, ISS; IEA; ISO

GO term: peptide crotonyltransferase activity
Catalysis of the reaction: crotonyl-CoA + lysine in peptide = CoA + N-crotonyl-lysine-peptide.
Identifier: GO:0140064
Parent terms: is a acyltransferase activity, transferring groups other than amino-acyl groups
Child terms with annotated genes: histone crotonyltransferase activity (1)
